Organism: Homo sapiens
Source: Alliance of Genome Resources disease annotations
Evidence codes: IAGP association of genotype and phenotype; IEA electronic annotation

Associated genes (1):
- TDP1 (tyrosyl-DNA phosphodiesterase 1): implicated via orthology, IEA based on TDP1 (Sce), Tdp1 (Dme), Tdp1 (Mmu) | implicated, IAGP

Disease: spinocerebellar ataxia with axonal neuropathy 1
A nervous system disease characterized by autosomal recessive inheritance of spinocerebellar ataxia and peripheral neuropathy that has material basis in homozygosity for a mutation in the TDP1 gene on chromosome 14q32.11.
Identifier: DOID:0090115
Synonyms: autosomal recessive spinocerebellar ataxia with axonal neuropathy 1; SCAN1; spinocerebellar ataxia type 1 with axonal neuropathy; TDP1-RELATED CONDITION
Parent terms: is a Autosomal Recessive Spinocerebellar Ataxia with Axonal Neuropathy
